GO term: menadiol geranylgeranyltransferase activity
Species: Rattus norvegicus
Database: Gene Ontology annotations
Description: Catalysis of the reaction: menadiol + (2E,6E,10E)-geranylgeranyl diphosphate = menaquinol-4 + diphosphate.
Identifier: GO:0120566
Parent terms: is a prenyltransferase activity
Aspect: molecular function
Evidence codes: IEA electronic annotation; ISO sequence orthology; ISS sequence or structural similarity

Genes annotated directly (1):
- Ubiad1 (UbiA prenyltransferase domain containing 1): enables, ISS; IEA; ISO
